Organism: Homo sapiens
Source: Probes & Drugs

Targets (4):
- CYP3A4 (cytochrome P450 family 3 subfamily A member 4): biochemical pActivity 5.3
- RORC (RAR related orphan receptor C): biochemical pActivity 5.75
- MAPT (microtubule associated protein tau): biochemical pActivity 4.65
- MAPK1 (mitogen-activated protein kinase 1): biochemical pActivity 4.8

Compound: MUNDULONE ACETATE
